Nezara viridula: curated Gene Ontology annotations
Source: UniProt-GOA
Evidence codes: HDA high-throughput direct assay; IDA direct assay; ISS sequence or structural similarity

isoprenoid biosynthetic process (biological process, GO:0008299)
- FPPS (Farnesyl pyrophosphate synthase): involved in, IDA PMID:30267360

pheromone biosynthetic process (biological process, GO:0042811)
- TPS (IDS-type sesquiterpene synthase): involved in, IDA PMID:30267360
- FPPS: involved in, IDA PMID:30267360

sesquiterpenoid metabolic process (biological process, GO:0006714)
- TPS: involved in, IDA PMID:30267360

extracellular region (cellular component, GO:0005576)
- P86575 (Tachykinin-related peptide 1): located in, HDA PMID:19084564
- P86578 (Tachykinin-related peptide 4): located in, HDA PMID:19084564
- P86556 (Allatotropin-related peptide): located in, ISS
- P86579 (Tachykinin-related peptide 5): located in, HDA PMID:19084564
- P86577 (Tachykinin-related peptide 3): located in, HDA PMID:19084564
- P86580 (Tachykinin-related peptide 6): located in, HDA PMID:19084564
- P86576 (Tachykinin-related peptide 2): located in, HDA PMID:19084564

Z-farnesyl diphosphate synthase activity (molecular function, GO:0033850)
- FPPS: enables, IDA (has input geranyl diphosphate(3-); has output 2-cis,6-trans-farnesyl diphosphate(3-)) PMID:30267360

sesquiterpene synthase activity (molecular function, GO:0010334)
- TPS: enables, IDA (has input 2-cis,6-trans-farnesyl diphosphate(3-); has output (Z)-alpha-bisabolene) PMID:30267360
